Organism: Homo sapiens
Source: Harmonizome dataset Pathway Commons Protein-Protein Interactions
Set type: interacting protein
Association: protein-protein associations from low-throughput or high-throughput protein-protein interaction data
Measurement: association by data aggregation

Genes (499):
LUC7L3, ARGLU1, GTF3C1, RPN1, U2AF2, NRF1, CENPV, PAWR, SKP1, TLE1, TRRAP, TGS1, H4C6, TM7SF2, SRSF2, PDCD11, H2BC11, ERH, H2AC14, DDX39B, RSL1D1, UBC, PDS5A, SMARCA2, H3-4,
RBM39, NOP58, RBM4, NUP210, TUBA1B, FTSJ3, KDM5A, DDX27, SRP14, JUP, MATR3, HIC1, SNU13, SRRM2, LBR, XRCC1, TLE2, GRWD1, CHD2, PCGF2, NOLC1, BAZ1B, HNRNPR, RUVBL1, HNRNPM,
RPL7, RBM12B, BRCA1, SMARCC2, KDM1A, RPS4X, SF1, SLC25A3, SMARCA4, BAZ2A, PNO1, SAFB, DDX6, GLYR1, KHSRP, RPS14, MEN1, NCBP1, DDB1, DDX50, ATF2, TPR, MAP1LC3B, HNRNPAB, PRPF6,
KIF20A, RPS11, COPS4, DDX52, HDAC3, SNRPA1, JARID2, SSRP1, DIDO1, PKP3, NOP2, SUZ12, OSTC, HNRNPA3, EZH2, H1-2, HNRNPF, DYNLL1, DAD1, H2AC20, RRP12, EIF4A3, AHCTF1, SRSF9, NOL11,
CBX3, COPS3, LMNB2, TRA2B, ZFP42, RPS27A, DHX15, KCNMA1, NOP56, MYH10, BRIX1, PCBP1, RPL14, HNRNPK, SSX2, DDX39A, HDAC1, SPOUT1, NUP133, CKAP5, RPL24, H1-1, RPL27A, HNRNPA1, GNL3,
ADNP, BCAS2, CASZ1, HMGB2, SRSF8, SAFB2, COP1, NRDE2, ENO1, DDX18, RPL7A, SMARCC1, PINK1, BPTF, PCGF1, SF3A3, HSPA8, GTF3C4, NUP85, SNRPD1, NUDT21, NXF1, RPL8, SUPT6H, TARDBP,
PPP1CA, RPN2, CBX4, POGZ, CHD4, EEF1B2, H2BC17, RBM14, HCFC1, INTS1, ILF2, RPL3, PWP2, HNRNPD, RPS8, RUVBL2, DSTN, RANBP2, PPIB, TRIM28, SELENBP1, HNRNPL, EMG1, LMNB1, VARS1,
C1QB, NFIB, HNRNPUL1, ELAVL1, PLEC, PPWD1, RAC1, EIF3B, SF3B1, H2BC13, RBX1, PHF1, RPL13A, RPL11, H2BC5, ITGAE, DNMT3B, PHC3, PRKDC, TSC22D1, NDRG1, ZNF638, NIPBL, MTREX, ALYREF,
HSP90AB1, EBNA1BP2, MYH9, SRSF6, DHX9, SLTM, PRPF40A, EHMT2, HDAC2, AR, HNRNPUL2, SRSF1, ASXL1, USP7, DKC1, DSP, RAD21, PTBP1, PABPN1, CCDC71, NOL10, CUL4B, RPL23A, NAT10, TMPO,
PHB1, PRPF8, XRCC6, RPL18A, RACK1, PRPF38A, DDX3X, PJA1, EEF1D, NUCLEOLIN, CPSF7, HNRNPA0, NOC2L, MRPL20, EFTUD2, MYBBP1A, RPS10, DDX42, PHF19, DEK, DDX47, SON, SMPD3, TNF, CLK2,
CDC5L, APOBEC3B, SMC1A, PNKP, CTCF, SLC25A5, DNMT1, STRBP, CLK3, RBM25, MDC1, GAPDH, RPL30, ADAM17, H2AC13, PHC1, LMNA, RPL29, PKP2, MACROH2A1, CBX8, H2BC26, HEATR1, UBE2W, RALY,
NAA40, RPS28, MAGT1, XRCC5, PPP1CB, HNRNPH1, H2BC14, SNRPD3, DDOST, MTA1, RAB1B, NOM1, H2BC3, HNRNPA2B1, FBXO11, PCGF6, FANCM, RBBP4, ONECUT1, KRT8, ITGA4, WIZ, HNRNPU, UTP20, RPS24,
DNAJC2, DTL, DNMT3A, TFAM, NUP160, H2AZ1, PSPC1, RAD50, ACIN1, SPEN, VTN, YY1, RPS23, HSP90B1, LIG3, KRT18, EP400, SEPTIN9, RCL1, DUSP23, GATAD2B, RPL22, TRIP12, H2BC21, EPC1,
SNRPA, ZMYM2, SFPQ, THOC2, FASN, FUBP1, BMI1, SMARCA1, CUL1, RNF2, PHC2, TBL3, VAV1, TNFRSF1A, HLX, CBX7, SNRPD2, PHB2, SMCHD1, TXNDC5, WDR3, CRNKL1, ACTG1, PRDX4, FBL,
TP53BP1, ADAR, PDS5B, NUP188, H1-10, SF3A1, NONO, H2BC12L, PUM3, ZNF326, TRA2A, H2AC19, ARID1A, DSG2, PUF60, H2BC7, NUP93, H1-0, NUMA1, MRE11, RAB7A, RPS16, POLR2A, STAG1, RPL12,
KIF4A, SCAF4, HNRNPDL, RPL23, CPSF1, CUL4A, H2BC9, PCBP2, NUP205, RPL18, NUP107, MAP1B, TCOF1, H2AC4, H2BC12, SMC3, KMT5A, CWC22, ITGB7, SNRNP200, SIRT1, E2F6, RBMX, RFC5, SRSF7,
RPS3, TAF15, ABCF1, KRT2, INTS3, DCAF13, FLOT2, H2AX, BCOR, RIF1, DDX17, EIF3A, CEBPZ, HP1BP3, EPC2, SUPT16H, PRPF19, RBBP7, ZNF687, SRRT, EEF1G, FUBP3, RPS26, DDX5, DYNLL2,
GTF3C3, H3C15, DDX21, FHL1, CPSF6, HNRNPH3, KPNB1, RAB5B, EHMT1, H2BC1, ILF3, GRN, SF3B3, SMARCA5, SS18, EXOSC4, GTF2I, IMP3, H2AB1, UTP14A, HSPA9, MGA, PBRM1, NOL6, NPM3,
MYEF2, TOP1, H2AC7, FLOT1, RAN, KRT19, HNRNPC, KRT6A, SNRNP70, SIN3A, RING1, SRSF3, SMYD3, KDM2A, SYNCRIP, NUP98, FOXA1, RAB14, COPS5, TCERG1, CFL1, RPS7, RYBP, SRSF10, EZH1,
H2BC15, HNRNPH2, H2AC6, H3-3A, PPP1R8, CDK2AP2, ANXA5, RBM15, SMPD4, KRT1, AEBP2, HSPD1, RPL31, MACROH2A2, API5, CLTC, RBM28, HSPA5, HOXB13, MAGOHB, H3C2, SNRPF, HNF4A, GTPBP4

Set: EED
embryonic ectoderm development. This gene encodes a member of the Polycomb-group (PcG) family. PcG family members form multimeric protein complexes, which are involved in maintaining the transcriptional repressive state of genes over successive cell generations. This protein interacts with enhancer of zeste 2, the cytoplasmic tail of integrin beta7, immunodeficiency virus type 1 (HIV-1) MA protein, and histone deacetylase proteins. This protein mediates repression of gene activity through histone deacetylation, and may act as a specific regulator of integrin function. Two transcript variants encoding distinct isoforms have been identified for this gene. [provided by RefSeq, Jul 2008] (NCBI Entrez Gene Database, 8726)
Link: http://www.ncbi.nlm.nih.gov/gene/8726
